Phenotype: abolished phosphorylation of RNA polymerase II C-terminal domain serine 2 residues during nitrogen starvation
Species: Schizosaccharomyces pombe
Database: PomBase single-locus phenotype annotations
Description: A cellular process phenotype in which the phosphorylation of the serine residue at position 2 within one or more copies of the heptapeptide repeat (YSPTSPS) of the C-terminal domain of RNA polymerase II does not occur when the cell is subject to nitrogen starvation.
Identifier: FYPO:0005038
Synonyms: abolished phosphorylation of RNA polymerase II C-terminal domain serine 2 residues during nitrogen depletion; abolished phosphorylation of RNA polymerase II C-terminal domain serine 2 residues during nitrogen deprivation; phosphorylation of RNA polymerase II CTD serine 2 residues abolished during nitrogen starvation
Parent terms: is a abolished protein phosphorylation during nitrogen starvation; is a abnormal RNA polymerase II C-terminal domain phosphorylation

Genes whose perturbation gives this phenotype (1):
- lsg1 (Lsk1 complex gamma subunit lsg1): lsg1delta (deletion, Western blot assay) PMID:22144909
